Set: TG(18:0/22:5(4Z,7Z,10Z,13Z,16Z)/20:5(5Z,8Z,11Z,14Z,17Z))
Species: Homo sapiens
Database: Harmonizome dataset HMDB Metabolites of Enzymes
Link: http://www.hmdb.ca/metabolites/HMDB45285
Set type: metabolite
Association: protein-metabolite associations by manual literature curation
Measurement: association by literature curation

Genes (34):
- DGAT2 (diacylglycerol O-acyltransferase 2)
- CPT2 (carnitine palmitoyltransferase 2)
- CETP (cholesteryl ester transfer protein)
- CEL (carboxyl ester lipase)
- SLC27A1 (solute carrier family 27 member 1)
- MOGAT1 (monoacylglycerol O-acyltransferase 1)
- APOC3 (apolipoprotein C3)
- MOGAT3 (monoacylglycerol O-acyltransferase 3)
- PNPLA3 (patatin like domain 3, 1-acylglycerol-3-phosphate O-acyltransferase)
- MTTP (microsomal triglyceride transfer protein)
- APOA4 (apolipoprotein A4)
- LIPE (lipase E, hormone sensitive type)
- CPT1B (carnitine palmitoyltransferase 1B)
- PNPLA4 (patatin like domain 4, phospholipase and triacylglycerol lipase)
- LIPF (lipase F, gastric type)
- APOB (apolipoprotein B)
- LIPA (lipase A, lysosomal acid type)
- PNLIPRP1 (pancreatic lipase related protein 1)
- LIPG (lipase G, endothelial type)
- LPL (lipoprotein lipase)
- LIPC (lipase C, hepatic type)
- PNLIPRP2 (pancreatic lipase related protein 2 (gene/pseudogene))
- PNLIP (pancreatic lipase)
- PLB1 (phospholipase B1)
- CD36 (CD36 molecule (CD36 blood group))
- MGLL (monoglyceride lipase)
- P4HB (prolyl 4-hydroxylase subunit beta)
- APOE (apolipoprotein E)
- DGAT1 (diacylglycerol O-acyltransferase 1)
- MOGAT2 (monoacylglycerol O-acyltransferase 2)
- APOA1 (apolipoprotein A1)
- CPT1A (carnitine palmitoyltransferase 1A)
- CES1 (carboxylesterase 1)
- APOA5 (apolipoprotein A5)
